GO term: exochitinase activity
Species: Saccharomyces cerevisiae S288C
Database: Gene Ontology annotations
Description: Catalysis of the hydrolysis of terminal 1,4-beta-linkages of N-acetyl-D-glucosamine (GlcNAc) polymers of chitin and chitodextrins. Typically, exochitinases progressively cleave off two subunits from the reducing or non-reducing ends of the chitin chain.
Identifier: GO:0035885
Parent terms: is a chitinase activity
Aspect: molecular function
Evidence codes: IDA direct assay

Genes annotated directly (1):
- CTS2 (putative chitinase): enables, IDA PMID:37150231
